# ligase activity

Organism: Schizosaccharomyces pombe
Source: Gene Ontology annotations
Aspect: molecular function
Evidence codes: IEA electronic annotation

Catalysis of the joining of two molecules, or two groups within a single molecule, using the energy from the hydrolysis of ATP, a similar triphosphate, or a pH gradient.

Genes annotated directly: enables, IEA (5):
- cut6 (acetyl-CoA/biotin carboxylase)
- pcs60 (acetyl-CoA ligase)
- gta2 (glutamyl-tRNA amidotransferase beta subunit Gta2)
- gsa1 (glutathione synthetase large and small subunit Gsa1)
- dar2 (aspartate--tRNA (Asp) ligase)

Further genes annotated to more specific terms (102):
acs1, ade1, ade2, ade3, ade7, ade9, adl1, aim22, aim41, ala1, arg12, arg4, arg5, asn1, atg7, atp1, atp14, atp15, atp16, atp17, atp18, atp19, atp2, atp20, atp3,
atp4, atp5, atp6, atp7, atp8, atp9, bpl1, cdc17, cts1, dia4, dph6, drs1, fau1, fol3, frs1, frs2, gcs1, gln1, grs1, gta1, gta3, gua2, gus1, hrs1, hus5,
irs1, ism1, krs1, lcf1, lcf2, lig4, lrs1, lsc2, met7, mrs1, mse1, msf1, msk1, msm1, msw1, npt1, nrs1, pan6, pby1, ppc1, prs1, pyr1, qns1, qrs1, rad31,
rar1, sib1, slm5, SPOM_SPAC16E8.17C, SPOM_SPAC24C9.09, SPOM_SPAC29E6.06C, SPOM_SPAC4G8.09, SPOM_SPBC24C6.03, SPOM_SPCC162.02C, SPOM_SPCC576.06C, srs1, tcd1, thf1, til1, tim11, trl1, trs1, uba1, uba2, uba3, uba42, uba5, ura1, vrs1, vrs2,
wrs1, yrs1

Identifier: GO:0016874
Synonyms: synthetase activity
Parent terms: is a catalytic activity
Child terms with annotated genes: ligase activity, forming carbon-oxygen bonds (35); ligase activity, forming carbon-sulfur bonds (16); ligase activity, forming carbon-nitrogen bonds (34); ligase activity, forming carbon-carbon bonds (2); ligase activity, forming phosphoric ester bonds (4); proton-transporting ATP synthase activity, rotational mechanism (17)
